Organism: Homo sapiens
Source: Harmonizome dataset CCLE Cell Line Gene Mutation Profiles
Set type: cell line
Association: gene-cell line associations by mutation of gene in cell line
Measurement: gene mutation by hybrid capture sequencing

Genes (93):
AAK1, ADAM12, ADGRG4, AKAP12, ALPK1, ALPK2, AURKC, BMPR1A, BMX, BRD3, CDK17, CEP43, CHRNA5, CIC, CLTCL1, CNTN1, CREB3L2, CUBN, DAB1, DLC1, EIF3A, EPHA6, ETV1, FBN2, FGFR3,
FLI1, FLNA, FMN2, GNAS, GRIA3, GRIN2B, GRK4, GUCY2C, HIPK1, HSP90B1, ILK, IRAK2, ITGA10, ITPR2, JAG1, KLK7, KMT2A, KRAS, LMNA, MAML2, MAML3, MAP2K1, MAP3K1, MAP3K14, MAP3K6,
MMP9, MSH5, MSI2, MTCL1, MYT1, N4BP2, NCAM1, NCOA3, NEK11, NEK3, NPR1, NPRL2, NR1H2, NRAS, NTRK2, PAX3, PIGU, PIK3C2A, PIK3C2B, PIK3C2G, PIK3CG, PLK1, PRKCA, PRKDC, PRKX,
PTEN, RAC1, ROR2, RPS6KA5, SNAPC5, SP110, SPEN, STK3, STK31, STK4, TNFRSF13B, TRIM28, TRPS1, TSC1, TTN, UBE3B, VEGFC, WBP4

Gene list: MOLP8
cell line derived from haematopoietic_and_lymphoid_tissue (Cancer Cell Line Encyclopedia)
